Organism: Rattus norvegicus
Source: Gene Ontology annotations
Aspect: biological process
Evidence codes: IBA biological aspect of ancestor; IEA electronic annotation; ISO sequence orthology

Genes annotated directly (2):
- Nudt17 (nudix hydrolase 17): involved in, IBA
- Nudt12 (nudix hydrolase 12): acts upstream of or within, ISO | involved in, IBA; IEA; ISO

GO term: NADP+ catabolic process
The chemical reactions and pathways resulting in the breakdown of nicotinamide adenine dinucleotide phosphate (NADP+), a coenzyme that interconverts with its reduced form, NADPH, in many redox and biosynthetic reactions.
Identifier: GO:0006742
Synonyms: NADP (oxidized) catabolic process; NADP (oxidized) catabolism; NADP (reduced) catabolic process; NADP (reduced) catabolism; NADP breakdown; NADP catabolic process
Parent terms: is a purine nucleotide catabolic process; is a NADP+ metabolic process; is a pyridine nucleotide catabolic process
